carnitine transport
Canis lupus familiaris, Gene Ontology annotations

The directed movement of carnitine into, out of or within a cell, or between cells, by means of some agent such as a transporter or pore. Carnitine is a compound that participates in the transfer of acyl groups across the inner mitochondrial membrane.

Identifier: GO:0015879
Synonyms: vitamin Bt transport
Parent terms: is a amino-acid betaine transport
Child terms with annotated genes: (R)-carnitine transport (2); carnitine transmembrane transport (4)
Aspect: biological process
Evidence codes: IEA electronic annotation

Genes annotated directly (1):
- SLC22A5 (solute carrier family 22 member 5): involved in, IEA

Further genes annotated to more specific terms (4):
- SLC22A1 (solute carrier family 22 member 1)
- SLC25A20 (solute carrier family 25 member 20)
- SLC16A9 (solute carrier family 16 member 9)
- SLC6A14 (solute carrier family 6 member 14)
